# GOMF_CARBOHYDRATE_BINDING

Organism: Homo sapiens
Source: MSigDB 2026.2.Hs, GO molecular function

carbohydrate binding

Members (177):
ACR, ADGRL1, ADGRL2, ADGRL3, AGL, ALDOA, ALDOB, ALPK1, AMBP, ASGR1, ASGR2, C4B, CALR, CD207, CD209, CD24, CD34, CDIPT, CHID1, CLC, CLEC10A, CLEC11A, CLEC17A, CLEC18A, CLEC18B,
CLEC18C, CLEC2B, CLEC3A, CLEC4A, CLEC4C, CLEC4D, CLEC4E, CLEC4F, CLEC4G, CLEC4M, CLEC6A, CLEC7A, CLN5, CNTN1, CNTN2, COL9A1, COLEC10, COLEC11, COLEC12, EGLN1, EGLN2, EGLN3, EMC7, ENDOU, ENG,
ENPP1, ENPP2, EPM2A, EVA1C, FBP1, FBXO2, FBXO6, FCER2, FCN2, FCN3, FUOM, G6PD, GAA, GAL3ST3, GALK1, GALM, GANAB, GANC, GCK, GPCPD1, GPI, GRIFIN, GUSB, GYS1, H6PD,
HEXB, HK1, HK2, HK3, HKDC1, HLA-DRA, HLA-DRB1, IGF2R, IL2, ITIH1, ITLN1, ITLN2, KHK, KLRB1, KLRG1, KRT1, LGALS1, LGALS12, LGALS13, LGALS14, LGALS16, LGALS2, LGALS3, LGALS4, LGALS7B,
LGALS8, LGALS9, LGALS9B, LGALS9C, LGALSL, LMAN1, LMAN1L, LMAN2, LMAN2L, LOXL2, MAN2A1, MAN2A2, MAN2B1, MAN2B2, MAN2C1, MBL2, MGAM, MGAM2, MLEC, MRC1, NECTIN1, NOMO1, NOMO2, NOMO3, OGFOD1,
OGFOD2, OGFOD3, P3H1, P3H2, P3H3, P4HA1, P4HA2, P4HA3, P4HTM, PFKL, PFKM, PGD, PHYH, PKD1L2, PKLR, PLOD1, PLOD2, PLOD3, PPP1R3A, PPP1R3B, PPP1R3C, PPP1R3D, PPP1R3E, PPP1R3F, PPP1R3G,
PRG2, PRG4, PTN, PTX3, PYGL, REG3A, REG3G, REG4, RPIA, SELE, SELL, SELP, SFTPD, SI, SIGLEC1, SIGLEC7, SIGLEC8, SIGLEC9, SLC2A3, SLC2A5, SLC2A8, SORD, SOST, STBD1, TALDO1,
VTN, ZP3

Exact source: GO:0030246
